GO term: histone H3 acetyltransferase activity
Species: Candida tropicalis MYA-3404
Database: Gene Ontology annotations
Description: Catalysis of the reaction: acetyl-CoA + histone H3 = CoA + acetyl-histone H3.
Identifier: GO:0010484
Synonyms: H3 histone acetylase activity; H3 histone acetyltransferase activity
Parent terms: is a histone acetyltransferase activity
Child terms with annotated genes: histone H3K56 acetyltransferase activity (2); histone H3K14 acetyltransferase activity (1); histone H3K9 acetyltransferase activity (1); histone H3K18 acetyltransferase activity (1); histone H3K27 acetyltransferase activity (1); histone H3K36 acetyltransferase activity (1)
Aspect: molecular function
Evidence codes: IEA electronic annotation

Genes annotated directly (3):
- GCN5 (histone acetyltransferase): enables, IEA
- NGS1 (Ngs1p): enables, IEA
- RTT109 (H3 histone acetyltransferase): enables, IEA
